ZBTB5 (zinc finger and BTB domain containing 5)
Homo sapiens, ChEA3 tissue library, ovary

Content: genes co-expressed with the factor in samples of this tissue

Co-expressed genes (300):
NAP1L3, RNASEH1P1, RCOR1, PWWP2AP1, DLX2, RP11-206L10.17, SIX1, ARF4P4, MARCKSL1, TEX15, TBX2, BAGE5, CCNE1, DDI2, CH17-248H7.2, ID3, DLX1, PAX9, PIP5K1A, MAGED1, CTC-338M12.13, PHF13, RP11-746M1.2, NUCKS1, RP11-666A1.4,
QRICH1, HMGN1, PFN4, FERMT2, PGPEP1L, ARMC9, BRD2, TENM3, HNRNPR, CDC50B, UBE2R2, RP11-61N20.3, ARMCX2, FAM20B, STAU1, SYPL2, DPPA3P3, NEO1, SUMO1P3, KHDRBS1, IPO9, AC018696.1, DCAF7, UBAP1, SAMD4B,
DNAJC11, DDX42, RYBP, RP11-578F21.10, RP11-589M4.4, RHEBP2, CCAR2, MRFAP1, TBX1, RP11-1252D15.1, HNRNPUL1, PSMD8, HGF, GANAB, SLC29A2, ZNF263, RPL11, AFG3L2, HNRNPC, USP22, CTCF, CCDC8, GNAS, HMGA1P8, SRP68,
HNRNPU, CTA-714B7.4, NCBP2, MED29, WDR82, NEMP1, RPL12P25, DUX4L37, RER1, KPNA1, CTC-260E6.2, RCC2, FOXL2, TBX10, UBE2Z, AC104451.2, TWIST1, RP11-326C3.16, ELOA, SPINT2, ZC4H2, SEPTIN14P8, MSX2P1, RP4-657E11.10, MACROH2A2,
ATP5PF, PSIP1, SNRPGP4, AC068134.10, SMARCA5, H3P6, RP11-348H3.4, LL0XNC01-240C2.1, HMGN2, USP7, RP11-496H1.1, PARP1, STIP1, PRX, CXADRP3, DUXAP8, GOLGA5, RRP1B, FBP2, EIF4G2, MED15P4, EIF5, UBE2Q2P11, SIX4, UBTD2,
SELENOI, HMG20A, PSME4, RUVBL1, CLTA, RPS4X, PPP4R3A, ZBED3, RPS26P34, CALML6, METAP1D, UBFD1, KDM3B, TFG, CCNT1, RPS4XP18, TUSC3, RRM2, SPEN, CLNS1A, PPP3R1, SATB1, WDCP, AHSA1, CCNK,
PLD3, DCAF12, BEX4, RBM17P4, RNF38, ACTG1, TSHR, AP000361.2, HNRNPH1, ABI2, MEIOB, RPL22, SLC49A4, TFPT, SGCZ, SMARCD1, MT-ND5, RAVER2, POP4, HDGF, LTK, SCAF4, YWHAG, RP11-187C18.3, ADNP2,
MAT2A, EID2, CGGBP1, CREG1, AP000322.53, CH507-396I9.3, ILF3, PREP, RDH14, SRSF1, CNOT3, RP11-12A20.12, XXYLT1, PWP2, LMNB1, SOCS2, BCL9, FAM117A, RP11-50E11.2, FBL, DDX5, RP11-49K24.5, SCML2, LGR4, HS3ST6,
HOXA4, POLR2B, SERTAD3, PCBP2, AC024592.12, FBXO11, PNMA1, TUBB4B, YBEY, PPP2R2A, SFPQ, B4GALT5, AC004383.3, VCL, KCTD21, SRSF2, SRSF5, TRAM1, MBOAT7, HNRNPDL, HNRNPA1, ID4, SELENOV, ARMCX6, E2F6,
PDIA3, EIF4A1P10, ASXL2, PRKAR1A, PABPC4L, EIF4HP1, TRAM1L1, RDH10, USP38, FGD1, ZNF664, ID1, CHD4, H1-0, NUDT11, TM7SF2, TPM4, IFT57, CACNG4, HDHD2, TIMP1, RP11-168J18.6, EIF4A3, GBA2, LZIC,
STARD4, WBP1, SCML2P2, TRBV26OR9-2, HADHA, CSNK2A1, INTS14, ZKSCAN8, TMC4, IPO7, SMU1, GSPT2, INTS7, RYK, RP11-746P2.5, RIPPLY2, CCNI, PRDX6, RAB4A, GJA1, SEPTIN2, SRRT, COMMD3-BMI1, DYRK1B, RPN2,
RAB10, DAG1, GSK3A, KRAS, RPS16, LSM14A, TM9SF4, THAP12, PSMC4, ZBTB33, AC104534.3, AC004057.1, EPOP, TMED8, PGRMC1, DLX4, POLR1E, RP11-536C10.9, PCBP1, NOL11, FAM168A, RP11-110I1.5, COQ9, DSCC1, BPIFA2
